# ZNF763

Organism: Homo sapiens
Source: miEAA, miRTarBase mature

microRNAs (9):
hsa-miR-3168, hsa-miR-7153-3p, hsa-miR-181a-5p, hsa-miR-196a-5p, hsa-miR-1246, hsa-miR-151a-3p, hsa-let-7d-5p, hsa-miR-4320, hsa-miR-490-5p
